# medium-chain fatty acid metabolic process

Organism: Gallus gallus
Source: Gene Ontology annotations
Aspect: biological process
Evidence codes: IEA electronic annotation

The chemical reactions and pathways involving a medium-chain fatty acid. A medium-chain fatty acid has an aliphatic tail containing 6 to 12 carbons.

Genes annotated directly (2):
- ACAD9 (acyl-CoA dehydrogenase family member 9): involved in, IEA
- LOC121108947 (medium-chain specific acyl-CoA dehydrogenase, mitochondrial): involved in, IEA

Further genes annotated to more specific terms (7):
A0A8V0XAT8, ABHD1, ABHD2, ABHD3, ACOT7, OLAH, OXSM

Identifier: GO:0051791
Synonyms: medium chain fatty acid metabolic process; medium chain fatty acid metabolism; medium-chain fatty acid metabolism
Parent terms: is a fatty acid metabolic process
Child terms with annotated genes: medium-chain fatty acid biosynthetic process (6); medium-chain fatty acid catabolic process (5)
